Gene list: 500 genes down-regulated by SARS-CoV-2 in human lung cells from GSE147507
Species: Homo sapiens
Database: Enrichr library COVID-19 Related Gene Sets 2021
Study: GSE147507
Set type: gene sets from coronavirus studies: infection signatures, host interactors and screen hits
Resource: https://maayanlab.cloud/covid19/

Genes (496):
ABLIM1, ABLIM3, ABR, ACP2, ACTR1B, ACVRL1, ADAM15, ADAMTS2, ADCY4, ADCY6, AFG3L2, AGAP3, AHNAK, AIP, AKAP1, AKAP17A, ALS2CL, AMFR, AMOTL1, ANAPC11, ANKZF1, APH1A, ARAP3, ARFRP1, ARHGAP10,
ARHGAP29, ARHGEF15, ARHGEF7, ARPC1B, ARRDC2, ASB1, ASL, ATG4B, ATOSB, ATP6V0A1, ATP6V0A2, ATP8B2, ATRX, B4GALT3, BAALC, BAG3, BAIAP2L1, BAP1, BCAR1, BCL2L1, BCL2L2, BCOR, BCR, BLCAP, BLTP2,
BRD9, BSDC1, C1QBP, C2CD2, CAMTA2, CANT1, CC2D1B, CCDC85B, CCM2, CCND1, CCNL2, CCT8, CD2BP2, CD82, CDC37, CDC42BPB, CDK9, CHFR, CHMP1A, CIB1, CIRBP, CKB, CLDN5, COL12A1, CRIP1,
CRY2, CSPG4, CTCF, CTDSP2, CTPS1, CTR9, CTTN, CUL1, CYC1, CYP1A1, CYTH1, DAPK3, DCAF5, DCHS1, DDB1, DDX39A, DDX42, DDX47, DDX5, DDX56, DEXI, DHX29, DKK3, DLL1, DLL4,
DLST, DNAJB2, DNAJB4, DNAJC7, DNMT1, DOCK1, DOCK6, DPP7, DST, DTX4, DUSP1, E2F4, EBNA1BP2, EDC3, EDC4, EEF1A1, EFNB1, EGFL7, EGR1, EHMT1, EIF2B4, EIF2B5, EIF3B, EIF3G, EIF4E2,
ELK3, ENG, ENO2, ENTPD6, EPC1, ERCC1, ERRFI1, EXOSC7, F2RL3, FAM13B, FAM219B, FAM32A, FARP1, FASTKD4, FBXO31, FBXW5, FDPS, FHOD1, FIBP, FLNC, FOS, FOSB, FOXK2, FXYD6, FZD4,
GADD45B, GADD45G, GAK, GALNT18, GAS6, GATA2, GET4, GGA2, GJA4, GLT8D1, GMPPA, GNA12, GNL1, GNL2, GOLGA3, GOLGA8A, GRB10, GRPEL2, GRSF1, GUCD1, GUK1, HACL2, HARS2, HBP1, HCFC1R1,
HDAC3, HDAC7, HERPUD1, HEXA, HEXB, HIPK2, HMGXB3, HMOX1, HSPA8, ID3, IER2, IFT43, INPP1, INPP5A, INPP5K, ITPA, ITPKB, ITPKC, ITPR1, ITPR3, JUN, KANK2, KAT5, KCTD10, KCTD20,
KDM1A, KIAA0930, KIF3B, KLF13, KLHDC3, LBH, LCN10, LDB1, LETM1, LMBR1L, LRIG1, LRRC32, LRRC47, LRRFIP1, LUC7L3, LUZP1, LZTR1, MADD, MAF1, MAFF, MAFG, MAP4, MAPKAPK2, MAT2A, MBIP,
MCAM, MCM7, MDC1, MEDAG, MEF2D, MEIS1, MEPCE, METTL3, MFAP1, MFN2, MFNG, MGLL, MICAL1, MICAL3, MLH1, MLXIP, MMP14, MOAP1, MOB2, MPHOSPH10, MPHOSPH8, MRPS2, MUL1, MYC, MYCT1,
MYO1D, MYO9B, MYZAP, NAB2, NAP1L4, NASP, NCAPH2, NDRG1, NDST1, NDUFA11, NDUFS6, NEBL, NELFE, NES, NFATC2, NFATC4, NISCH, NOAZFP, NOC2L, NOL8, NOP56, NR1D2, NR4A1, NR4A2, NRBP1,
NUDCD3, ODC1, OSBPL5, PAN2, PARVB, PBXIP1, PCDH1, PCDH12, PCID2, PDE2A, PDGFRB, PDXK, PELO, PER1, PES1, PEX5, PGF, PHC2, PHLDB1, PIEZO1, PIK3IP1, PLEKHM1, PLEKHM2, PLEKHO1, PLEKHO2,
PLXNA2, PLXND1, PMM2, PODXL, POLDIP3, PPIG, PPP1CA, PPP1R12A, PPP1R13B, PPP1R14B, PPP1R16B, PPP3R1, PPP6R2, PRDM2, PRELID1, PRKAB1, PRMT1, PSMC1, PSMC3, PSMC5, PSMD2, PSMD6, PTCD3, PXDC1, PXDN,
PYCR2, PYGO2, QSOX1, RAF1, RALBP1, RALGDS, RANGAP1, RAPGEF1, RAPGEF3, RARRES2, RASA3, RASSF1, RBFOX2, RBM6, REV3L, RGS3, RHBDF1, RND1, RNF31, RNMT, ROBO3, ROBO4, RPL3, RPL41, RPLP0,
RPS28, RPS3A, RPS5, RPS6KA2, RPSA, RRAD, RRP1, RRP12, RRP7A, RSAD1, RXRB, S100A13, S1PR2, SAE1, SAFB2, SASH1, SCYL1, SEC24C, SELENBP1, SEMA3F, SEMA4C, SEPHS1, SERPINB6, SERTAD1, SERTAD3,
SF3B5, SFN, SFTPC, SGK1, SGSM2, SGSM3, SGTA, SH3PXD2A, SH3PXD2B, SIN3B, SIRAL2, SIVA1, SKIC2, SLC25A25, SLC25A29, SLC25A3, SLC25A36, SLC25A4, SLC25A44, SLC35A4, SLC38A5, SLC39A7, SLC9A1, SMAD7, SMPD4,
SMTN, SNAI1, SNX11, SPG7, SPHK1, SPRED1, SPRYD3, SPSB3, SRCAP, SREK1, SSH1, SSH2, ST6GALNAC6, STARD10, STARD3, STARD9, STAT5A, STC1, STK38, SUN1, SUN2, TAF1, TANC1, TBC1D9, TBCD,
TCERG1, TCF21, TCF25, TFIP11, TGFBR2, THAP2, THOC6, TIMM13, TMBIM1, TMEM109, TMEM208, TMEM255B, TNFAIP1, TNS1, TPD52L2, TPRG1L, TRAK1, TRAK2, TRPC4AP, TSPAN4, TSPYL2, TSR1, TSSC4, TTC7A, TTL,
TUBA1A, TUBA1C, TUBA4A, TUBB4B, TUBB6, TUBGCP2, TXLNA, TXNDC11, UBE2J2, UBXN1, UCK2, ULK3, UNC13B, UPP1, URB1, URGCP, UROD, USF1, USP19, USP22, USP7, UTP6, VPS13D, VPS28, VPS37B,
VPS54, VSIG2, WBP1L, WDR37, WDR74, WIPI1, XAB2, XPC, XRCC6, ZBTB44, ZC3H7A, ZC3H7B, ZDHHC7, ZFAND2B, ZMYM2, ZNF160, ZNF263, ZNF451, ZNF593, ZSCAN18, ZSWIM8
